Kinase: ERBB4 (erb-b2 receptor tyrosine kinase 4)
Species: Homo sapiens
Database: KEA3, STRING library
Content: functional partners from STRING

Associated proteins (2039):
DSC2, ACVR1C, HDAC9, KAT5, MPHOSPH8, PTN, GAL, HHATL, FZD3, EDAR, ANKRD61, PDGFB, CDC25A, CCDC186, FGF8, RALA, CHL1, MAPK14, CYTH2, NKX2-1, ADAM12, GPRIN1, ASB12, HOXB6, ANKRD17,
BCAS1, ABCB5, SRSF2, RAB4B, AGRN, PDCD1, RBM17, RHOC, PAX2, DLG1, EPB41L1, CARNS1, NOTCH1, KHDRBS1, DHH, PPFIA2, ETV4, ARF5, RALGDS, GABRA1, CNTN4, DLX5, DNTT, WDTC1, ANKRD6,
FBRSL1, FGR, PCLO, CDH2, POU5F2, TONSL, ATP2B2, FOXB1, PDE4B, NTN1, CHD5, RPS6, BTC, GNA11, MMP16, AKT2, GATA3, COL11A1, ASB1, BAALC, SLC8A2, SIX3, EPS8, NPPB, MMP3,
NKAIN2, RALB, CRYAB, TAMALIN, RBM15B, MAP2K7, HSPA5, WNT7A, PLEK, RERGL, EFNB3, BIRC2, GRM3, GAD2, PSD2, DDR1, EPHA7, KCNJ16, NOG, NFKB2, HES5, CC2D2A, IMMP2L, SNPH, SMARCB1,
RRAS2, GRIK1, ERMN, ITPR2, RPTOR, SEMA4F, AFF4, MSN, RAC3, TRAF6, TP53BP2, SST, ETV5, MUC4, RNF43, RAP2C, BBS4, POU4F2, CLINT1, PCDH10, CHKB, LHX6, HDAC7, NECTIN1, EBF1,
CRIPTO, IGF2R, POU3F1, ADAM15, MTA2, PTPRB, HAND2, ABI2, TLE5, FOXG1, ANKRD55, PCDH19, FLT4, GABRD, CCNE2, ACP4, CHRNA4, INPP4B, GAPVD1, GGT1, PATJ, EIF2B2, SEMA6D, LEF1, MAPK3,
ANKRD52, NPAS1, LRRC3B, PHOX2B, PAX6, POTEF, WNT5A, ADCY2, GGTLC3, CSF3R, NOS1, ASZ1, MEIS2, ADAM22, DBX2, SIN3A, MUC5B, TERT, GNRH1, SOX8, LRRC4B, PTPN21, NCK2, POU4F1, CASKIN1,
RAB25, GAK, SEMA3G, LIN7C, DGCR8, ANKLE1, RASD2, WNT8A, GNAL, ELAPOR2, DLG2, KIF5C, GFRA1, PTPRR, FOXP2, THADA, NEUROG1, CCND2, SEMA4C, OPRK1, H3-3A, ITPR3, ANGPT4, NEURL1B, IKZF2,
NUMBL, CD44, PIK3R3, CDKN1A, SHC4, ANKRD20A3P, CXXC1, AFF2, NPPA, ADAMTS16, ACADVL, TXN, MARCHF7, VWCE, TGFA, GOLPH3, MUC16, AP2M1, MAPK9, NRAS, MST1R, SOX11, SRR, GAB1, MAPK1,
LRFN5, ELK3, RBM15, MAPK13, NAT1, FOLR2, PLD1, ACVR1, FAT3, NRXN1, FEM1A, EIF4EBP1, SNAP91, BRCA2, RTN4RL2, AR, MYBL2, ANKS3, REM1, WHR1, FOXB2, JAG2, PPP1R12C, GRB7, TCF4,
FRMPD2, PLPPR4, GNG3, GRAPL, ARID2, COX8A, RHOA, PIK3C2A, RAP2A, DNER, JAK2, TRRAP, TEK, CDK5, INSRR, KANK3, LDB2, LIMK1, ADCY8, PLCG2, PUM2, WNT2B, GABRR3, CNTN1, POMC,
ASB7, PRKCZ, FZD9, CASP3, VAV3, STAT4, POU3F2, FEM1C, ZNF536, GRID2, PARD3, ERBIN, SYT1, DLC1, MAML2, PDCD4, SOX2, CYTH3, DLGAP1, MRAS, CYTH1, EPB41L3, ABL1, RHOB, PLA2G2D,
SMURF1, H1-0, GRIN3A, PAX7, BBS5, H4C13, RPS13, ARID3A, CCN1, THSD7A, SLC6A4, GNG13, SOX30, PLCD4, FGF5, ASIC2, LIPH, APBB1IP, ADAM17, CISH, HTR5A, LHX2, KIT, VGLL2, RHBDL2,
ANK2, TAB1, SLC45A2, MTA3, SIX6, BCL3, CTNNA1, PDHX, TTN, LRRK2, GAB4, STAT3, TMED10, MED12, CCDC144A, VEGFB, PECAM1, EFNB1, ASB11, PLG, IGFBP5, ASB10, ASB9, BMP4, GLI1,
LRIG3, GPR37, CD82, NRDC, TFAP2A, HNRNPA1, ACVRL1, TRIM28, NTRK3, KCNA1, SLX4IP, CA10, TMEM144, TNF, TJP1, PI3, EPHB4, PTH, BRCA1, RAB5A, HSPB1, CHRNA2, EYA4, CNR1, MRPL33,
SLC8A3, P4HB, LRRTM1, NLK, ESR2, FGF19, MMP8, ADGRA3, THBS1, FOXO3, HSPA12B, TSC22D4, EDNRB, DUSP6, LOXL4, BMP5, ARL15, GNG7, GZMA, REM2, GNG12, IGHV3-15, FOS, APOE, HOXB7,
STARD13, APBB1, FRZB, PRORP, ID2, DERL3, H4C14, NPFFR2, PIK3C2B, CCHCR1, WNT5B, MESP2, APOL4, CTCF, ROCK1, ADAMTS12, GPS2, WWTR1, ITGA3, ADCYAP1R1, XRCC3, RND1, SEMA3B, FGF23, TLE4,
CFTR, FZD4, FGF16, ANKRD30A, CASKIN2, CASK, RELN, TRO, APP, BARHL2, WWP1, ROR1, PAPLN, FRK, WNT2, FGF9, GPM6B, PPM1L, PRLR, KRT8, IP6K3, ANKRD30BL, F8A2, RAP2B, ANGPTL4,
LATS1, MAGI2, VANGL1, NPAS3, NEDD9, ETV1, MMP1, MAP4K4, GLI3, LHX1, CD274, CNTF, LONRF2, NCOR2, SHISA6, TIMP3, ATRX, IGSF11, INHBA, HOXA10, TIAM2, ACVR1B, RERG, EML4, EGF,
FCGR2B, LRIG1, GNAS, DGKI, SKIDA1, ANKRD24, NOTCH2NLA, ANKRD27, FYN, NRBP2, IGFBP3, COL1A1, PDE1A, WNT9B, G2E3, CNTN6, LRP5, RAB11B, TCF3, STK11, PPP1R27, HTR1A, HAS2, CASP7, PBX1,
MAP2K2, TOP3A, PIK3R1, ESRRB, CACNG2, DUSP26, GRAP, BDNF, NOTCH3, DCX, PAFAH1B1, ABCA13, AXIN1, TNFRSF13C, NOS1AP, AFDN, SOS2, LCK, SUFU, SLC1A3, CPE, CA13, BECN1, HSPG2, F8A3,
DRD1, MAP4K3, ASB18, IVNS1ABP, MEIS1, MDM4, FRS2, NCSTN, RPS6KB2, H4C3, RIT2, GRM4, CD24, NELL2, FN1, RASA4, RHBDL3, ANKAR, NEUROD6, GRIN2C, COL1A2, VAV2, CXCR4, IL2RG, KRAS,
DUSP9, TENM3, ABR, NTRK1, ARHGAP28, SFRP1, PTPN3, ANKRD63, TRAP1, DMD, LINGO1, NRG3, APH1B, RRAD, MIB2, PARP1, ANKRD26, PTBP2, ADAMTS2, IGF1, DLX2, FGFR3, APBA1, EPS15, GUCY1A2,
NOTCH2, CYP2A6, WNT16, MUSK, ALB, AMER2, INVS, RDX, HTR2A, MAP4K1, UTRN, LHX9, RACK1, MGMT, DLX4, SLC32A1, CYTL1, DHDDS, RND3, FGF10, CRHR1, H4C4, WNT1, ISLR, DEPDC5,
TSHB, CX3CL1, NR2F1, ATF6, SIAH1, SPRY2, FGF2, ADAMTS7, EP300, CA12, CXCL12, SPARCL1, TSC22D3, MDK, NPAS2, FREM1, AMOT, ANKRD36B, DGCR2, WDR38, PI15, TP73, ZNF365, PCSK9, BCAR1,
RYR3, FLOT1, MAP3K9, CRK, CASP8, SPRY3, EPHA1, TP53AIP1, UBA1, FGF13, PTPRF, SCN1A, CDKN2D, FST, FREM2, LOX, PTPN1, RNASEL, LPAR6, DNMT1, UBC, GCG, GSX1, GRIN2D, CNIH2,
EPHA8, IPMK, PTK7, DUSP4, KHDRBS3, SMURF2, DOP1B, ASB2, OLIG2, STMN4, SLC1A2, SDC1, SERPINB3, DNMT3A, MPZ, SLC6A1, UBE2D3, SIAH2, VCAN, KAZALD1, BIRC3, GUK1, TBR1, CT83, ACKR3,
RRAS, SMAD1, PLCE1, DYNC1H1, WNT3, EIF4E, GRAP2, TFF3, RET, RHOBTB1, BRAF, PCSK5, RND2, SOX1, TNR, NSF, PDZD2, RASL11B, SHC3, EMX1, NR4A1, HSPB3, SNAI2, WT1, APOL1,
TLE6, IDH2, ASB4, NEURL1, NCAN, RBM10, RGS8, TUBA1B, CYTIP, CIC, PNPO, MOBP, AKT3, LGALS4, ANKRD39, VAV1, BCL6, MTPN, RABL2A, SNAI1, NGF, ZFAND4, ITGB1, COMT, SUCLG1,
TP53, GRM8, WNT10B, CHRM1, SRF, ATXN1, DNM2, STK3, MMP14, RASA1, LRP6, GRIK4, BLK, ADCY1, OVOL1, ANKHD1, PPP1R9A, TRH, TPH1, NRBP1, PTPRD, TFAP2C, FBN2, EFNA3, PDGFRA,
TEAD2, DDX6, CDC42, CXCR1, CDKN1B, SH3GL2, ANKRD44, FGF4, ITGA6, PTPN5, HGS, APLP2, HLA-DRB1, TNFRSF1A, AQP4, ABTB1, ANKS1A, TAAR6, RHOBTB2, KCNA2, GPR52, SOX18, CACNB2, STARD8, SCRIB,
CALU, HSP90AB1, MMP9, EFNA4, IL10, KNDC1, VEGFA, WNT3A, MAGI3, RB1, STAT5A, ABL2, MAPK8IP1, RASL10B, TYMS, PARD3B, PRCC, CHRFAM7A, FHIT, RHEBL1, SMAD3, RAC1, PTK2B, NEDD4, ASB8,
PAX3, TANC2, SPRY4, NGFR, MAPK10, GTF3A, ADAM19, GJA1, PLXNA2, PREX2, ANKDD1A, REN, YES1, ANKRD10, DOK3, TIMP1, SNAP25, EWSR1, CCNA2, TGFBR2, UBL4A, GRIN2B, UBQLN1, CCN2, ANKRD54,
NKX2-5, MET, JUNB, ACTL6B, FZD1, A1BG-AS1, RBM19, MAPK8, DLX1, SLC35F1, ADRA2B, PALS2, TGFB1, SPG11, MBP, CDKN3, CCK, GPHN, CRH, SYK, ANKRD66, MAG, ITPKA, WNT7B, GABRA5,
NKX2-2, F10, DRD4, TRIM24, RHBDF2, GOLM1, IDH1, GRB2, LIFR, FAM174B, FANK1, GATA6, ANKRD30B, EYS, GABBR1, ATG5, HCK, DIRAS3, UNC5D, CTNNB1, NEDD4L, LRRK1, ICAM5, EPHA3, KIDINS220,
IL11, ID1, DRD5, GABBR2, ERN1, CHI3L1, SRC, UBE3B, NELL1, SEMA4G, TROAP, TNFRSF25, ANKRD28, SCN2A, KCNJ9, KCNC1, ACADM, PVALB, MPP2, EDIL3, SEMA6C, PLCG1, ANXA5, MAF, DNAJC6,
RAB7A, WNT9A, DTNA, RBFOX3, CSMD3, LFNG, ZBTB16, GRIA1, PDGFRB, PTPN11, ADAMTS20, SNTB2, CNDP1, PTGDS, PIAS3, GFI1, RASL12, FGF20, EPHB2, ID4, GRIK2, LIN7A, GDF1, TGFBR1, CYP1A1,
PTHLH, SFTPD, APOL2, ERAS, RBPJ, PPP3CC, PLA2G2A, SLC1A1, ATCAY, ANKRD35, SYNE1, PCSK1, FLT3, FBLIM1, FLT1, SOS1, CDKN2B, RHOBTB3, CSMD1, SHC2, PTF1A, SERPINB4, CBLN2, CPLANE2, TEAD3,
PRAME, RTN4R, XPO1, ADCY5, TLE1, PTPRG, AKT1, MDGA2, NR3C1, ETV6, ALK, YBX1, DNM3, MAGOHB, ANGPT2, MPO, WWC1, SEM1, SEMA3F, ADGRB3, COL2A1, FGFBP2, MIB1, RTL10, ASB14,
GATA4, WDFY2, H4C8, SEMA4A, NXPH1, FBXW7, FRAS1, BHLHE22, ANKRD60, SFTPA2, WFIKKN2, NFIB, NOVA1, EYA2, GRM5, GNAQ, AIDA, SLC17A7, FLRT1, IRAK1, LRRC1, SYNPR, TNKS, DIRAS2, FZD6,
ATRNL1, DUSP21, ABCG2, NEO1, FLOT2, RHBDF1, KRT18, THRA, RAB11A, H4C2, EGFLAM, TSC22D1, SMAD7, ASB13, JAK1, BTK, TXK, RASD1, ANKFY1, CNP, EGR1, CAT, ATM, FKBP5, FGF21,
TRPM7, CDH17, SEPHS1, SNCAIP, WWOX, CCND3, TDRD6, H4C11, PTGER3, SYNGAP1, KANK2, SULT2B1, TYRO3, FAS, TNKS2, CSN2, SHC1, HMOX1, MYC, SFRP2, EPOR, RAP1A, LAMC1, GRB10, KDR,
GSK3A, NPM1, EPS15L1, GOLGA1, DCPH1, ELAVL3, DYRK1A, MUC1, TH, VEGFC, SIM1, HEY2, IL2, BACE1, DLL4, MEGF11, ARAF, TLE2, STAT1, BEST2, VWF, IGHV4-38-2, RAP1B, PIAS4, PTPRS,
CADPS2, USH1G, TCF12, CNTN3, NUMB, NOS3, FOXA2, SEMA4B, RPGRIP1L, JUP, GPR21, RFNG, ERBB3, CLPTM1L, ARHGAP40, DIRAS1, MED23, ANKDD1B, CCNB2, STX16, PTS, MXRA5, RAB12, NEU2, ACIN1,
IGF2, PTPRE, BCL2L11, DUX4L1, SEMA3A, FMR1, ANKRD16, IGHV3-11, PPP2R2C, SEMA3D, DLG3, SHANK1, GBX2, CSF1R, LRIG2, ANKRD9, MERTK, PLA2G6, PPP3CB, SPRY1, HIF1A, KSR1, FOXM1, LIN7B, CREB3L4,
GPC2, E2F1, DLG4, EHF, ATOH8, DUX4L8, ZHX2, MAPK7, COL4A5, GALR1, LMO3, GABRG2, PXN, RAPH1, LAMC3, RIMS4, ADAM9, S100B, HGF, POU5F1B, PSMD13, MAP2K1, ADRB1, RASSF1, PDLIM5,
IL18, CCNB1, ROCK2, CASP9, RPS6KB1, ZNF804A, SLIT3, GSK3B, FGF22, ANKRD23, PEG3, ANKRD49, NF2, FGFR4, SULF2, PDE1C, ESPN, E2F6, DSCAML1, RAB4A, CHRNA5, RIT1, PCYT1B, PSEN2, NRARP,
FZD7, EPHA5, ANKRD18A, CNTNAP2, DTNBP1, GSTM1, GNS, GDNF, TSC1, PPP1R12B, NBEAL2, ANK3, CDKN2A, ETS2, PRKCA, FOSB, RHEB, TIAM1, TBL1X, ERCC6, PLCL1, ZDHHC17, ASB16, ADAMTS17, DAO,
NLGN4X, RGS7BP, HRAS, SEMA3E, PTPN23, FCGR1BP, PEG10, RBFOX1, ASB5, DLL1, UBE3A, RASL10A, ANKRD65, NUDT12, SNRNP70, ZIC1, TRIM2, IGF1R, DLL3, JAG1, PIK3C2G, BEST4, CRB2, EPO, POU1F1,
SRGAP2, PRRG2, TNS2, ANGPT1, CSF1, MEF2C, LRRC7, SOX5, L1CAM, PSENEN, OVOL2, FASN, ARSK, FAIM2, TMEM67, CBL, TRIM3, SPAG16, STMN2, SLC25A22, SOCS1, CBLC, MKS1, CBFA2T3, MTA1,
SP3, H2BC21, WIF1, MMD2, BEST3, CAVIN2, PRKN, BBS2, MOG, ANKRD1, GMNN, NRXN3, POU5F1, CREBBP, BBS1, FGF17, ADAMTS18, RHOV, NCAM1, H4C9, H3-7, CSNK1A1, CAMK2A, KRT7, FEM1B,
CNTN2, SOX9, PPP1R16A, GPC1, CLDN11, ANKRD36, MC1R, FGFR2, SEMA5A, CUX2, ANKS4B, CTNNA2, EPB41L2, IRS2, GRIN1, SNRPN, BMPR1B, EGFR, LAMP1, FABP7, VCL, NPFFR1, SNCA, H4C5, PTCH1,
BCL2L1, KANK4, PTPRA, KALRN, CAV1, SHANK2, ERAL1, ANKRD7, HUWE1, FGF18, NRXN2, HSP90AA1, PRL, CELF3, CYP19A1, TMEFF2, JUN, APBA2, H4C1, SEMA7A, GRM1, FOXE1, ZEB2, COL4A2, SETX,
MAPT, ANKRD20A2P, SLC35F2, FOXA1, CLVS2, AREG, POU2F3, ETS1, TMEM216, GRIA2, SYN2, WNT8B, ETF1, SEZ6L2, CALB2, CFL1, ANKRD22, TLR4, GRB14, ANKRD62, PLPPR3, THRB, TRIM33, LNX2, GABRG1,
PNOC, EFNB2, AURKA, PRDX2, RAI14, PCDH7, HDAC1, CDH19, LATS2, FOXD3, PPP6C, KRT17, DMPK, CTNNA3, FGF11, EPHB1, TLE3, GNRHR, TRPA1, ANKS1B, VGF, H3-3B, SHH, CTNND2, ADORA1,
PTPN14, ANK1, TYR, LRP8, EREG, GABPB2, CACNA1B, SIRT1, EDARADD, ADAMTS9, ARID1A, KLK6, CCND1, MKI67, GFAP, UBE2I, FGF12, F8A1, EPHB3, PRODH, GNAO1, CERS1, FLRT3, TNS3, PTPN12,
POU6F1, LGI1, RNF41, PTPN2, JUND, GPM6A, CACNA1C, FBN3, PIK3R2, HOXA5, CNTNAP4, CRHR2, BMP7, KMT2C, EZH2, ZDHHC13, HSPA4, DCN, GAPDH, PDE4DIP, PREX1, NPY, C1QBP, SIX2, FASLG,
EIF2AK3, GLI2, SDC3, STAT2, EYA1, ANKRD20A1, CREB1, HLA-B, VAX1, ATOH7, OPCML, RFXANK, ITGB4, HACE1, EPGN, UGT8, GRIN2A, SMARCA4, SLC52A3, CADM4, CPLX1, SCYL1, IHH, STAT5B, TIE1,
ANKRD18B, CDC25C, DICER1, TBL1XR1, NFKBID, MAP3K7, JAK3, DSC3, PTPRQ, PTEN, HRH3, ESR1, ARF6, TGFB2, OLIG1, NLGN2, ITGB3, PRKCI, NDEL1, TEAD1, GAD1, TNIK, BMP10, ESPNL, MME,
VEGFD, RAPGEF6, ADGRL3, NTF4, TSC22D2, MPDZ, FOXO1, ADAM10, TWIST1, TOP2A, STK31, RAPGEF2, GABRB1, DNM1, LIPC, MCTP2, DLK1, CXCL8, WWP2, FRMD3, BMPER, MIPEP, RAF1, VLDLR, YY1,
DOK2, INSR, PLD2, BMP1, TMEFF1, GRID1, PPM1A, SOX3, CSPG5, CACNA1G, HOXB2, IL3, IL6R, MGAM, ASTN1, DMBT1, POU4F3, EFNA1, BSN, NFKBIZ, FNBP1L, ARL11, CSK, HK1, SMAD4,
STOX1, GRM7, ITK, MAP2, NCAM2, NUCLEOLIN, RAB5B, CLU, MITF, GZMM, SETBP1, PTCH2, GFI1B, ROS1, PPP1R1B, RBPJL, DSCAM, KCND2, FURIN, NEUROD1, ABCB1, ROBO2, SEMA3C, CTTNBP2, NDRG1,
NR2F2, GGT2P, STK4, DVL3, ANKRD46, IRS4, PRKCB, ANKEF1, AGO2, DVL1, EFNA5, RGS4, CTSD, MOB1A, SEZ6L, CHMP2B, CAMK2B, ADRB2, PTPRT, PTPRC, TNFRSF10A, CADM2, EIF3A, INPP5A, CD46,
RABGEF1, IKBKB, DLX6, ADAMTS1, RASA2, CARTPT, WDR17, NEUROG2, TSC2, RASA3, MATN2, CRB3, KITLG, ATP2B3, RASA4B, RABL2B, ZDHHC8, SFTPA1, APH1A, OVOL3, IRS1, CREB3L2, POU2F1, CTLA4, ELF5,
ADCY9, AFG2A, SFRP5, KEAP1, VWC2L, CTTN, GAP43, SPHKAP, RUNX2, NWD2, UACA, BARD1, RASAL1, NF1, TBX5, FZD10, APLP1, RORA, FGF3, NCOR1, FLT3LG, VIP, SLC12A5, BMX, EDN1,
TCF7L2, RPN1, CSPG4, TNS1, POU3F4, HOXC9, SRCIN1, MTRNR2L5, MSH6, ARHGAP18, ITCH, PDE6B, PDGFC, PCP4, PDGFA, CEP290, BRINP2, EPHA4, PTK6, LGR5, EYA3, CDR2, NID1, MAP4K5, WBP2,
CADM3, EIF2S1, FGFR1, OMG, NUP210, PGF, RHOD, HNRNPCL1, PIK3CD, PSMD10, USH2A, DCC, NDST3, TDP1, ILK, PPP1R16B, MAP4K2, LRRC4C, NHLH1, NRG1, DCTN1, ABI1, CHRM4, DACH2, IP6K2,
SOX6, NANOG, ELAVL4, ATOH1, DSG4, E2F4, OR5B3, TP63, NFKBIE, DUSP7, TBC1D31, GPR37L1, ANKRD20A4P, B2M, IGHV3-43D, CHRNA3, TANC1, ATP9A, RHBDL1, FZD2, ANKRD42, MMP7, EPB41, LDB1, ASH2L,
GABRA3, FGF1, RTN4RL1, FXYD1, LYN, AUTS2, RASL11A, SIX1, ANKRD29, ERBB2, ANKRD37, PTPN13, SLC25A16, CDH1, PHLDA1, SYP, ANKRD2, DUSP19, CSF3, LHX8, HTR1E, LHX5, BYSL, FBN1, FRMPD4,
CEBPZ, ITPKB, PIK3CA, NT5C1A, MATN4, CDK4, PIK3CB, SFTPC, NOTCH4, CDKL5, NFKBIA, HOXD13, LRBA, TUBA1A, NKPD1, EPCAM, ISL1, ARF1, SHB, ANKS6, ATXN1L, MFNG, MYCN, SORBS1, NUDT9,
ENPEP, ERRFI1, OR5B17, CCNE1, CADM1, RIPK4, CNTN5, IL6, H4C6, NRGN, NPHS1, PCYT1A, PPP2R2B, TYK2, IP6K1, ROBO1, NLGN3, MATR3, MAPK4, FOLH1, DUX4L7, HSP90B1, BAIAP2L1, POU2F2, LDLR,
RICTOR, DUX4, SEMA6A, EPHA6, PGR, TRIM37, DRD3, ANKMY2, MAPK11, STAP2, NRCAM, DACH1, WNT11, FCGR1A, DACT3, NRG4, PIK3CG, VIM, DERL2, ITGB2, YAP1, PLP1, BMP2, RARB, ASB15,
SLIT2, CHRNA7, SMO, PVR, H4C15, ASB3, ITPR1, LNX1, MTOR, CDH13, PTH1R, ATF4, SULF1, NFASC, KCNH2, FZD5, DUSP16, SMARCA2, PPL, SFTPB, HSPA12A, RARS1, RARG, PTPN4, ARHGAP19,
SEMA5B, ANKRD53, BMI1, SLF1, CLSTN2, SAV1, LRP1B, EGR2, ADCY7, NR2C2, FKBP14, RAC2, BEST1, POU3F3, SQSTM1, NTRK2, EBF2, APPL1, GAMT, UNC5C, EZR, KRT5, STAT6, OTOGL, RAPGEF4,
MRAP, SRSF1, CNIH3, WNT10A, H4C16, DOCK7, GEM, AEBP2, AXL, NR4A2, SOX21, PROM1, FREM3, ITPKC, ELAVL1, SEMA4D, EBF4, GABRB3, CDKN2C, DAOA, LEP, PLCB1, PTPN7, ACTB, STT3A,
RTN4, FCGR2A, MDM2, ANKRD50, SLIT1, BBS7, FEZF2, TNFSF11, GHRH, ASTE1, EPHA2, PTK2, LRRTM3, HECW1, LRP2, PTPRZ1, MAGOH, NTSR2, ZEB1, ANKRA2, SEPHS2, ACTG1, LRRTM2, ASB6, EFNA2,
TFF1, NCOA3, SRGAP3, MCL1, ANKRD36C, SDK2, NFKBIB, MLH1, PTPN6, PSEN1, SOCS5, NTF3, MMP2, RARA, BARHL1, RHOJ, AFF3, RHOQ, MEGF10, GRIA4, MAPK12, NOVA2, ADAMTS4, NES, CALCRL,
QKI, H4C12, KSR2, SOX10, APLNR, NLGN1, HBEGF, MSH2, ASCL1, HS6ST3, MYCL, ARF3, HNRNPC, DRD2, MAP2K5, NRG2, ASCL4, KLF5, GJA5, PIDD1, PUM1, EBF3, HGFAC, AGT, CS,
POSTN, SOD1, BMP6, IL1B, NR4A3, MECP2, HSPB2, PDGFD, PLA2G5, TEAD4, EPHB6, VRK2, GABPB1, NEFM, WNT4, KRR1, HSD17B7, GDF10, NBEA, CALB1, DDR2, ING5, COPS5, BMPR1A, SPON1,
USP8, MC4R, MTHFR, SPEN, IKBKG, TRAPPC9, ITSN1, PTPN20, COL6A5, RHOU, PLCB4, CBLB, NBEAL1, FGF7, NFKB1, DVL2, SLC6A3, RHOH, FZD8, GSX2, RHOG, FGF14, CRKL, WNT6, SMAD2,
FGF6, SEMA6B, PTGS2, CRB1, STAMBP, KMT2D, TLL1, KRT4, INS, ABCC8, ZNF385B, GNB1, PRAM1, GABRB2, KRT14, ABI3, FOLR1, RYR2, HMOX2, HTR2C, BIRC5, DISC1, NCK1, AXIN2, PPP1R12A,
GRIK3, TAB2, MUC5AC, KANK1, RPS27A, EPHA10, CYTH4, PTPRH, AKT1S1, CELSR2, POU6F2, TOP3B, SMUG1, RHOF
